Relations of Homo sapiens CABP2 in MSigDB transcription factor motif sets, through Pathway Commons

CABP2 has its expression controlled by PITX2; SMAD3; TFAP4; ZEB1.